Gene set: Uterine_endometrium (part 3 of 4)
Species: Homo sapiens
Database: Enrichr library Jensen TISSUES
Set type: genes or proteins expressed in a tissue or cell type
Resource: http://tissues.jensenlab.org/

Genes, continued:
MITD1, MITF, MIX23, MKI67, MKKS, MKLN1, MKNK2, MKRN1, MKRN2, MKRN3, MKS1, MKX, MLF1, MLF2, MLH1, MLLT11, MLLT3, MLLT6, MLPH, MLST8, MLX, MLXIP, MLYCD, MMAA, MMAB,
MMACHC, MMADHC, MME, MMEL1, MMGT1, MMP10, MMP11, MMP14, MMP15, MMP16, MMP2, MMP24, MMP25, MMP26, MMP3, MMP7, MMP8, MMRN2, MMS19, MMUT, MN1, MNMIP1, MNS1, MOB1A, MOB1B,
MOB2, MOB4, MOCOS, MOCS1, MOCS2, MOGAT1, MOGS, MOK, MORC2, MORC3, MORC4, MORF4L1, MORF4L2, MORN1, MORN2, MORN3, MORN4, MORN5, MOS, MOSPD1, MOSPD2, MOXD1, MPC1, MPC2, MPDU1,
MPDZ, MPEG1, MPG, MPHOSPH10, MPHOSPH6, MPHOSPH8, MPHOSPH9, MPI, MPND, MPP3, MPP7, MPPE1, MPRIP, MPST, MPV17L, MPZL1, MPZL2, MRAP, MRAP2, MRAS, MRC1, MRC2, MRE11, MRGPRD, MRGPRE,
MRGPRF, MRI1, MRM1, MRM3, MRNIP, MROH1, MROH2A, MROH9, MRPL1, MRPL10, MRPL11, MRPL13, MRPL14, MRPL15, MRPL16, MRPL17, MRPL18, MRPL19, MRPL2, MRPL20, MRPL21, MRPL23, MRPL24, MRPL27, MRPL28,
MRPL3, MRPL32, MRPL35, MRPL36, MRPL37, MRPL38, MRPL39, MRPL4, MRPL40, MRPL41, MRPL42, MRPL44, MRPL45, MRPL47, MRPL48, MRPL49, MRPL50, MRPL52, MRPL53, MRPL54, MRPL55, MRPL58, MRPL9, MRPS10, MRPS11,
MRPS12, MRPS15, MRPS16, MRPS17, MRPS18A, MRPS2, MRPS22, MRPS23, MRPS25, MRPS26, MRPS28, MRPS30, MRPS31, MRPS34, MRPS35, MRPS5, MRPS6, MRPS7, MRPS9, MRRF, MRS2, MRTFA, MRTFB, MRTO4, MS4A1,
MS4A10, MS4A3, MS4A4A, MS4A6A, MS4A7, MS4A8, MSANTD2, MSH2, MSH4, MSH6, MSI1, MSI2, MSL1, MSL2, MSLN, MSMO1, MSMP, MSN, MSR1, MSRA, MSRB1, MSRB2, MSRB3, MST1, MST1R,
MSTN, MSTO1, MSX1, MT-CO1, MT-CO2, MT-CO3, MT-CYB, MT-ND3, MT-ND4, MT1H, MT3, MTA1, MTA2, MTARC1, MTARC2, MTCH1, MTCL1, MTCL2, MTDH, MTERF1, MTERF2, MTERF4, MTF1, MTFMT, MTFR1L,
MTFR2, MTG1, MTHFD1, MTHFD1L, MTHFS, MTIF2, MTIF3, MTM1, MTMR1, MTMR10, MTMR12, MTMR14, MTMR3, MTNAP1, MTO1, MTPAP, MTPN, MTR, MTRES1, MTREX, MTRF1L, MTRFR, MTRR, MTURN, MTUS2,
MTX1, MTX2, MTX3, MUC1, MUC16, MUC2, MUC3A, MUC5B, MUL1, MUM1, MUS81, MUTYH, MVB12A, MVD, MVK, MVP, MX1, MX2, MXD1, MXI1, MXRA7, MXRA8, MYB, MYBBP1A, MYBL2,
MYBPC2, MYC, MYCBP, MYCBP2, MYCBPAP, MYD88, MYDGF, MYEF2, MYEOV, MYF5, MYG1, MYH10, MYH11, MYH15, MYH2, MYH6, MYH7, MYH9, MYL11, MYL12A, MYL12B, MYL2, MYL5, MYL7, MYL9,
MYLK, MYLK3, MYMK, MYNN, MYO10, MYO18A, MYO1A, MYO1B, MYO1C, MYO1H, MYO3A, MYO3B, MYO5A, MYO5B, MYO5C, MYO6, MYO7A, MYO7B, MYO9A, MYO9B, MYOC, MYOCD, MYOD1, MYOF, MYOG,
MYOM2, MYOM3, MYRF, MYSM1, MYT1, MZF1, MZT2A, MZT2B, N4BP1, N4BP2, N4BP2L1, N4BP2L2, N4BP3, NAA10, NAA15, NAA16, NAA25, NAA35, NAA38, NAA40, NAA60, NAA80, NAAA, NAALAD2, NAALADL1,
NAALADL2, NAB1, NAB2, NACC1, NACC2, NADK, NADK2, NADSYN1, NAE1, NAF1, NAGA, NAIP, NALCN, NAMPT, NAMPTP1, NANOS1, NANOS3, NANS, NAP1L1, NAP1L3, NAP1L4, NAP1L5, NAPA, NAPB, NAPEPLD,
NAPG, NAPRT, NAPSA, NARS1, NARS2, NASP, NAT1, NAT16, NAT2, NAT8, NAV1, NAV2, NAV3, NAXD, NAXE, NBAS, NBEA, NBEAL1, NBEAL2, NBL1, NBN, NBPF11, NBPF12, NBPF14, NBPF15,
NBPF20, NBPF3, NBPF4, NBPF6, NBR1, NCALD, NCAM2, NCAPD2, NCAPD3, NCAPG, NCAPG2, NCAPH, NCBP1, NCBP2, NCBP2L, NCBP3, NCEH1, NCF1, NCF2, NCK1, NCK2, NCKAP1, NCKAP1L, NCKAP5L, NCLN,
NCOA1, NCOA3, NCOA4, NCOA5, NCOA6, NCOA7, NCOR1, NCOR2, NCSTN, NDE1, NDEL1, NDFIP1, NDFIP2, NDOR1, NDP, NDRG1, NDRG2, NDRG3, NDRG4, NDUFA1, NDUFA12, NDUFA13, NDUFA2, NDUFA3, NDUFA5,
NDUFA7, NDUFA8, NDUFA9, NDUFAB1, NDUFAF1, NDUFAF2, NDUFAF3, NDUFAF4, NDUFAF5, NDUFAF6, NDUFAF7, NDUFB1, NDUFB11, NDUFB2, NDUFB3, NDUFB4, NDUFB5, NDUFB6, NDUFB7, NDUFB8, NDUFC2, NDUFS2, NDUFS3, NDUFS4, NDUFS5,
NDUFS6, NDUFS8, NDUFV2, NDUFV3, NEBL, NECAP1, NECAP2, NECTIN1, NECTIN2, NECTIN3, NECTIN4, NEDD1, NEDD4, NEDD4L, NEDD8, NEDD9, NEGR1, NEIL1, NEK1, NEK3, NEK4, NEK5, NEK6, NEK7, NEK8,
NELFA, NELFB, NELL1, NELL2, NEMF, NEMP1, NENF, NEO1, NES, NETO2, NEURL1B, NEURL4, NEUROD4, NEUROG2, NEUROG3, NEXN, NF1, NF2, NFAM1, NFATC1, NFATC2, NFATC3, NFATC4, NFE2, NFE2L1,
NFE2L2, NFIA, NFIB, NFIC, NFKB1, NFKB2, NFKBIA, NFKBIB, NFKBID, NFKBIE, NFRKB, NFS1, NFU1, NFYA, NFYB, NGB, NGDN, NGEF, NGFR, NGLY1, NGRN, NHEJ1, NHERF1, NHERF2, NHLH1,
NHLRC2, NHLRC3, NHP2, NHS, NHSL1, NHSL3, NIBAN1, NIBAN2, NIBAN3, NICOL1, NID1, NID2, NIF3L1, NIFK, NINL, NIP7, NIPAL3, NIPAL4, NIPBL, NIPSNAP1, NIPSNAP2, NIPSNAP3A, NIPSNAP3B, NISCH, NIT1,
NIT2, NKAIN1, NKAP, NKAPD1, NKD1, NKX2-2, NKX2-8, NKX3-1, NKX3-2, NKX6-3, NLE1, NLN, NLRC4, NLRP1, NLRP10, NLRP12, NLRP13, NLRP14, NLRP2, NLRP3, NLRP4, NLRP5, NLRP7, NLRX1, NMB,
NME1, NME3, NME6, NME7, NME8, NME9, NMI, NMNAT1, NMNAT2, NMNAT3, NMRAL1, NMRK1, NMS, NMT1, NMT2, NMU, NMUR1, NNMT, NNT, NOA1, NOAZFP, NOB1, NOBOX, NOC2L, NOCT,
NODAL, NOG, NOL10, NOL11, NOL3, NOL4, NOL4L, NOL6, NOL7, NOL8, NOLC1, NOM1, NOMO1, NOMO2, NOMO3, NONO, NOP10, NOP14, NOP53, NOP58, NOSIP, NOSTRIN, NOTCH1, NOTCH2NLA, NOTCH3,
NOTO, NOTUM, NOVA1, NOX1, NPAP1, NPAS2, NPAS3, NPB, NPC1, NPC2, NPDC1, NPEPL1, NPEPPS, NPFFR1, NPFFR2, NPHP1, NPHP4, NPIPA1, NPIPA3, NPIPB7, NPLOC4, NPM1, NPM2, NPM3, NPPC,
NPR1, NPR2, NPR3, NPRL2, NPRL3, NPS, NPTN, NPTXR, NPVF, NPY, NPY2R, NPY4R, NPY5R, NQO1, NR1H3, NR1H4, NR1I3, NR2C2, NR2C2AP, NR3C1, NR3C2, NR4A2, NR4A3, NR5A2, NRAP,
NRARP, NRAS, NRBF2, NRBP1, NRBP2, NRCAM, NREP, NRG2, NRG4, NRIP1, NRIP3, NRK, NRN1L, NRP1, NRROS, NRSN2, NRXN3, NSD2, NSD3, NSDHL, NSF, NSFL1C, NSG1, NSL1, NSMAF,
NSMCE1, NSMCE4A, NSMF, NSRP1, NSUN2, NSUN4, NSUN5, NSUN6, NSUN7, NT5C, NT5C1A, NT5C2, NT5C3A, NT5DC2, NT5DC4, NT5E, NT5M, NTAN1, NTF3, NTHL1, NTMT1, NTMT2, NTN1, NTN4, NTPCR,
NTRK1, NTRK2, NUAK1, NUAK2, NUB1, NUBP1, NUBP2, NUBPL, NUCB1, NUCB2, NUCLEOLIN, NUDC, NUDCD1, NUDCD2, NUDCD3, NUDT1, NUDT12, NUDT14, NUDT15, NUDT16, NUDT16L1, NUDT17, NUDT19, NUDT2, NUDT22,
NUDT4, NUDT6, NUDT7, NUDT8, NUDT9, NUFIP1, NUFIP2, NUMA1, NUMB, NUMBL, NUP107, NUP153, NUP155, NUP188, NUP210, NUP214, NUP35, NUP42, NUP43, NUP50, NUP54, NUP58, NUP62, NUP62CL, NUP85,
NUP88, NUS1, NUSAP1, NUTF2, NVL, NWD1, NXF1, NXF3, NXF5, NXN, NXNL1, NXNL2, NXPE2, NXPH1, NXPH2, NXT2, NYAP1, NYAP2, NYNRIN, OAS1, OAS2, OAS3, OAT, OAZ1, OAZ2,
OAZ3, OBI1, OBP2A, OBSCN, OBSCN-AS1, OBSL1, OCA2, OCEL1, OCIAD1, OCIAD2, OCLN, OCRL, OCSTAMP, ODAD1, ODAD3, ODC1, ODF2, ODF2L, ODR4, OFCC1, OFD1, OGA, OGDH, OGDHL, OGFOD1,
OGFOD2, OGFR, OGG1, OGN, OGT, OIP5, OIT3, OLA1, OLAH, OLFM1, OLFM2, OLFML2A, OLFML3, OLIG3, OLR1, OOSP1, OPA1, OPALIN, OPCML, OPHN1, OPN3, OPRK1, OPTC, OPTN, OR10AD1,
OR10G3, OR10Q1, OR10R2, OR10S1, OR10V1, OR10Z1, OR11H4, OR13C3, OR13D1, OR14K1, OR1Q1, OR1S1, OR1S2, OR2AE1, OR2D3, OR2K2, OR2M4, OR2T11, OR2W3, OR4C15, OR4C3, OR4K1, OR4K15, OR4X2, OR51E1,
OR51G1, OR51J1, OR51M1, OR51Q1, OR51T1, OR52I2, OR5A2, OR5L1, OR5L2, OR5T1, OR5T2, OR5T3, OR5V1, OR6B1, OR6K3, OR6P1, OR7A5, OR7C2, OR8K1, OR8S1, ORAI2, ORAI3, ORC2, ORC3, ORC4,
ORC5, ORC6, ORM1, ORM2, OS9, OSBP, OSBP2, OSBPL11, OSBPL1A, OSBPL2, OSBPL3, OSBPL5, OSBPL7, OSBPL8, OSBPL9, OSCP1, OSER1, OSGEPL1, OSGIN1, OSGIN2, OSM, OSMR, OSTM1, OSTN, OTOF,
OTOL1, OTOP1, OTOP2, OTOP3, OTOR, OTP, OTUB1, OTUB2, OTUD1, OTUD3, OTUD4, OTUD5, OTUD6B, OTUD7A, OTUD7B, OTULIN, OTX2, OVCH1, OVOL2, OXCT2, OXER1, OXNAD1, OXR1, OXSM, OXSR1,
OXTR, P2RX1, P2RX2, P2RX3, P2RX4, P2RX5, P2RX6, P2RX7, P2RY1, P2RY10, P2RY11, P2RY12, P2RY14, P2RY6, P3H1, P3H2, P3H4, P4HA1, P4HA2, P4HA3, P4HB, P4HTM, PA2G4, PABIR1, PABIR2,
PABIR3, PABPC1, PABPC3, PABPC4, PABPC5, PABPN1, PABPN1L, PACC1, PACS1, PACS2, PACSIN1, PACSIN3, PADI2, PADI3, PAEP, PAF1, PAFAH1B1, PAFAH1B2, PAFAH1B3, PAGE4, PAGR1, PAICS, PAIP2, PAK1, PAK1IP1,
PAK2, PAK4, PALB2, PALD1, PALM, PALM3, PALMD, PALS1, PALS2, PAM, PAN3, PANK2, PANK4, PAOX, PAPLN, PAPOLA, PAPOLB, PAPOLG, PAPPA, PAPSS1, PAQR6, PAQR7, PAQR9, PARD3, PARD6A,
PARD6B, PARK7, PARM1, PARN, PARP1, PARP10, PARP11, PARP12, PARP14, PARP16, PARP2, PARP4, PARP6, PARP8, PARPBP, PARS2, PARVA, PARVG, PASD1, PASK, PATL1, PATZ1, PAWR, PAX2, PAX3,
PAX4, PAX9, PAXBP1, PAXIP1, PAXX, PBDC1, PBK, PBLD, PBRM1, PBX1, PBX3, PBX4, PBXIP1, PC, PCBD1, PCBD2, PCBP1, PCBP2, PCBP3, PCCA, PCCB, PCDH1, PCDH11X, PCDH11Y, PCDH17,
PCDH18, PCDH19, PCDH7, PCDH8, PCDHAC2, PCDHB1, PCDHB10, PCDHB11, PCDHB12, PCDHB14, PCDHB15, PCDHB16, PCDHB3, PCDHB4, PCDHB5, PCDHB6, PCDHB7, PCDHB8, PCDHGC4, PCED1A, PCED1B, PCF11, PCGF1, PCGF3, PCGF5,
PCIF1, PCK1, PCK2, PCLO, PCM1, PCMT1, PCMTD1, PCMTD2, PCNA, PCNP, PCNT, PCNX2, PCNX4, PCOLCE2, PCP4, PCSK1, PCSK2, PCSK4, PCSK5, PCSK6, PCSK7, PCTP, PCYOX1L, PCYT1A, PCYT1B,
PCYT2, PDAP1, PDC, PDCD1, PDCD10, PDCD11, PDCD1LG2, PDCD2, PDCD4, PDCD5, PDCD6, PDCD6IP, PDCL, PDCL2, PDCL3, PDE11A, PDE1A, PDE1C, PDE2A, PDE3B, PDE4A, PDE4B, PDE4C, PDE4D, PDE4DIP,
PDE5A, PDE6D, PDE7A, PDE7B, PDE9A, PDGFA, PDGFB, PDGFC, PDGFRA, PDGFRB, PDHA1, PDHA2, PDHB, PDHX, PDIA3, PDIA4, PDIA5, PDIA6, PDILT, PDK1, PDK2, PDK3, PDK4, PDLIM1, PDLIM3,
PDLIM5, PDP1, PDP2, PDPK1, PDPR, PDRG1, PDS5A, PDS5B, PDSS1, PDSS2, PDX1, PDXDC1, PDXK, PDXP, PDZD11, PDZD2, PDZD8, PDZD9, PDZK1, PDZK1IP1, PDZRN3, PDZRN4, PEA15, PEAK1, PEAK3,
PEAR1, PEBP1, PEBP4, PECR, PEDS1, PEG3, PELI1, PELI2, PELI3, PELO, PELP1, PEMT, PENK, PEPD, PER3, PES1, PET117, PEX1, PEX11A, PEX11B, PEX13, PEX14, PEX16, PEX19, PEX2,
PEX26, PEX3, PEX39, PEX5, PEX6, PEX7, PFAS, PFDN1, PFDN2, PFDN4, PFDN5, PFKFB2, PFKL, PFKM, PFKP, PFN1, PFN2, PFN3, PFN4, PGAM1, PGAM2, PGAM4, PGAP1, PGAP2, PGAP3,
PGAP4, PGAP6, PGBD1, PGBD2, PGBD3, PGC, PGCKA1, PGD, PGF, PGGHG, PGK1, PGLS, PGLYRP2, PGLYRP3, PGM1, PGM2, PGM3, PGP, PGPEP1, PGPEP1L, PGR, PGRMC1, PGS1, PHACTR2, PHACTR3,
PHACTR4, PHAF1, PHB1, PHB2, PHC1, PHC2, PHC3, PHETA2, PHEX, PHF10, PHF11, PHF12, PHF14, PHF2, PHF20, PHF20L1, PHF21A, PHF23, PHF3, PHF5A, PHF6, PHF7, PHF8, PHGDH, PHIP,
PHKA1, PHKA2, PHLDA1, PHLDA2, PHLDA3, PHLDB1, PHLDB3, PHLPP1, PHLPP2, PHOSPHO2, PHPT1, PHTF2, PHYH, PHYHD1, PHYHIP, PI15, PI16, PI4K2B, PI4KA, PI4KB, PIANP, PIAS1, PIAS4, PICALM, PICK1,
PIDD1, PIERCE1, PIF1, PIGB, PIGC, PIGG, PIGH, PIGK, PIGL, PIGN, PIGQ, PIGR, PIGS, PIGU, PIGW, PIGX, PIH1D1, PIH1D2, PIK3C2A, PIK3C2B, PIK3C3, PIK3CA, PIK3CB, PIK3IP1, PIK3R1,
PIK3R3, PIK3R4, PIKFYVE, PILRB, PIMREG, PIN1, PIN4, PINK1, PIP4K2C, PIP4P1, PIP4P2, PIP5K1B, PIP5K1C, PIPOX, PIR, PISD, PITPNA, PITPNB, PITPNC1, PITPNM1, PITPNM2, PITRM1, PITX1, PITX3, PIWIL1,
PJA1, PJA2, PKD1, PKD1L1, PKD1L1-AS1, PKD2, PKD2L1, PKD2L2, PKDCC, PKHD1, PKHD1L1, PKIA, PKIB, PKIG, PKM, PKMYT1, PKN1, PKN2, PKN3, PKNOX2, PKP1, PKP2, PKP3, PKP4, PLA1A,
PLA2G10, PLA2G12B, PLA2G15, PLA2G1B, PLA2G2A, PLA2G2D, PLA2G2E, PLA2G3, PLA2G4A, PLA2G4C, PLA2G5, PLA2G6, PLA2R1, PLAA, PLAAT1, PLAAT2, PLAAT3, PLAAT5, PLAC8, PLAC9, PLAGL2, PLAT, PLB1, PLCB1, PLCB2,
PLCD1, PLCD3, PLCE1, PLCG1, PLCG2, PLCH1, PLCL1, PLCL2, PLCXD1, PLCXD2, PLD1, PLD2, PLD3, PLD4, PLD5, PLD6, PLEC, PLEK2, PLEKHA1, PLEKHA2, PLEKHA4, PLEKHA5, PLEKHA7, PLEKHD1, PLEKHF1,
PLEKHF2, PLEKHG1, PLEKHG2, PLEKHG4, PLEKHG4B, PLEKHG5, PLEKHH3, PLEKHM2, PLEKHM3, PLEKHS1, PLET1, PLG, PLGRKT, PLIN2, PLIN3, PLK2, PLK3, PLK4, PLLP, PLOD1, PLOD2, PLOD3, PLP1, PLP2, PLPBP,
PLPP1, PLPP2, PLPP4, PLPP6, PLPPR3, PLPPR4, PLPPR5, PLRG1, PLS1, PLS3, PLSCR5, PLTP, PLXDC1, PLXDC2, PLXNA1, PLXNA2, PLXNB1, PLXNB2, PLXND1, PM20D2, PMAIP1, PMCH, PMFBP1, PML, PMM1,
PMM2, PMPCA, PMPCB, PMS2, PMVK, PNCK, PNISR, PNKP, PNLDC1, PNLIPRP3, PNMA1, PNMA2, PNMA6A, PNMA8A, PNMA8B, PNN, PNO1, PNOC, PNP, PNPLA1, PNPLA4, PNPLA5, PNPLA6, PNPLA7, PNPLA8,
PNPO, PNPT1, PNRC1, PNRC2, POC1A, POC1B, POC5, PODN, PODNL1, PODXL, PODXL2, POFUT1, POFUT3, POFUT4, POGK, POGLUT2, POGLUT3, POGZ, POLA1, POLA2, POLB, POLD1, POLD2, POLD3, POLE2,
POLG, POLH, POLQ, POLR1A, POLR1D, POLR1E, POLR1F, POLR1G, POLR2A, POLR2B, POLR2C, POLR2F, POLR2G, POLR2H, POLR2I, POLR2J, POLR2J3, POLR3A, POLR3B, POLR3C, POLR3E, POLR3F, POLR3GL, POLR3H, POLR3K,
POLRMT, POM121, POM121C, POM121L12, POM121L2, POM121L7P, POMK, POMP, POMT2, PON1, PON2, POP5, POPDC1, POR, PORCN, POSTN, POTEB, POTEC, POTEE, POTEF, POTEG, POTEH, POTEI, POTEJ, POU2AF1,
POU2AF2, POU2F1, POU2F3, POU3F4, POU4F3, POU6F1, POU6F2, PP13004, PP2D1, PPA1, PPA2, PPARD, PPAT, PPBP, PPCDC, PPCS, PPDPF, PPEF1, PPEF2, PPFIA1, PPFIA2, PPFIA3, PPFIBP1, PPFIBP2, PPHLN1,
PPIA, PPIB, PPIC, PPID, PPIE, PPIG, PPIH, PPIL2, PPIL3, PPIL4, PPIL6, PPIP5K1, PPIP5K2, PPL, PPM1A, PPM1B, PPM1D, PPM1E, PPM1F, PPM1G, PPM1H, PPM1J, PPM1K, PPM1L, PPM1M,
PPM1N, PPME1, PPOX, PPP1CA, PPP1CB, PPP1CC, PPP1R12B, PPP1R12C, PPP1R13B, PPP1R13L, PPP1R14A, PPP1R14B, PPP1R15A, PPP1R16B, PPP1R1B, PPP1R21, PPP1R26, PPP1R27, PPP1R37, PPP1R3B, PPP1R3C, PPP1R3D, PPP1R3E, PPP1R3F, PPP1R42,
PPP1R7, PPP1R8, PPP1R9A, PPP2CA, PPP2CB, PPP2R1A, PPP2R1B, PPP2R2A, PPP2R2B, PPP2R2C, PPP2R2D, PPP2R3A, PPP2R3C, PPP2R5C, PPP2R5D, PPP2R5E, PPP3CB, PPP3CC, PPP3R2, PPP4C, PPP4R1, PPP4R1L, PPP4R2, PPP4R3A, PPP4R3B,
PPP4R4, PPP5C, PPP6C, PPP6R3, PPRC1, PPT1, PPTC7, PPWD1, PQBP1, PRAF2, PRAG1, PRAM1, PRAME, PRAMEF12, PRAP1, PRC1, PRCC, PRCP, PRDM10, PRDM11, PRDM14, PRDM15, PRDM2, PRDM4, PRDM5,
PRDM6, PRDM8, PRDX1, PRDX2, PRDX3, PRDX4, PRDX5, PRDX6, PREB, PRELID1, PRELID2, PRELID3B, PRELP, PREP, PREX1, PREX2, PRF1, PRG4, PRIMA1, PRIMPOL, PRKAA1, PRKAA2, PRKAB1, PRKAB2, PRKACA,
PRKACB, PRKACG, PRKAG2, PRKAR1A, PRKAR1B, PRKAR2A, PRKAR2B, PRKCA, PRKCD, PRKCE, PRKCG, PRKCH, PRKCI, PRKCSH, PRKCZ, PRKD1, PRKD2, PRKD3, PRKG1, PRKG2, PRKN, PRKRA, PRKRIP1, PRKX, PRLH,
PRM1, PRM3, PRMT1, PRMT3, PRMT5, PRMT6, PRMT7, PRMT8, PRNT, PROC, PROCA1, PROKR1, PROKR2, PROM1, PROM2, PRORP, PROS1, PROSER1, PROSER2, PROSER3, PROX2, PROZ, PRP4K, PRPF18, PRPF19,
PRPF31, PRPF38A, PRPF39, PRPF4, PRPF40A, PRPF40B, PRPF6, PRPF8, PRPS1, PRPSAP2, PRR11, PRR12, PRR14, PRR15, PRR15L, PRR23E, PRR29, PRR30, PRR32, PRR33, PRR7, PRRC1, PRRC2A, PRRC2B, PRRC2C,
PRRG2, PRRG3, PRRG4, PRRT3, PRRT4, PRRX1, PRSS38, PRSS42P, PRSS45P, PRSS48, PRSS50, PRSS53, PRSS54, PRSS57, PRSS8, PRTFDC1, PRTG, PRTN3, PRUNE2, PRXL2B, PSAP, PSAPL1, PSAT1, PSD4, PSEN1,
PSENEN, PSIP1, PSKH1, PSKH2, PSMA1, PSMA2, PSMA3, PSMA4, PSMA5, PSMA6, PSMA8, PSMB1, PSMB10, PSMB11, PSMB2, PSMB3, PSMB4, PSMB6, PSMB7, PSMC1, PSMC2, PSMC3, PSMC4, PSMC5, PSMC6,
PSMD1, PSMD10, PSMD11, PSMD12, PSMD13, PSMD14, PSMD2, PSMD3, PSMD4, PSMD5, PSMD6, PSMD7, PSMD8, PSMD9, PSME1, PSME3, PSME3IP1, PSME4, PSMF1, PSMG2, PSMG3, PSPC1, PSPH, PSTK, PSTPIP2,
PTAFR, PTAR1, PTBP1, PTCD2, PTCD3, PTCH1, PTCH2, PTCHD1, PTDSS2, PTEN, PTER, PTF1A, PTGDS, PTGER3, PTGER4, PTGES2, PTGES3L-AARSD1, PTGFRN, PTGIS, PTGR1, PTGR2, PTGR3, PTGS1, PTGS2, PTH1R,
PTK2, PTK2B, PTK6, PTK7, PTMA, PTMS, PTP4A2, PTPA, PTPDC1, PTPMT1, PTPN1, PTPN11, PTPN12, PTPN13, PTPN14, PTPN18, PTPN2, PTPN20, PTPN21, PTPN22, PTPN23, PTPN3, PTPN6, PTPN7, PTPN9,
PTPRA, PTPRB, PTPRC, PTPRD, PTPRE, PTPRF, PTPRH, PTPRJ, PTPRK, PTPRM, PTPRQ, PTPRR, PTPRT, PTPRU, PTRH1, PTRH2, PTRHD1, PTTG1, PTTG1IP, PUF60, PUM1, PUM2, PUM3, PURB, PURG,
PUS1, PUS3, PUS7, PUS7L, PUSL1, PVRIG, PWP2, PWWP3B, PXDN, PXDNL, PXK, PXMP4, PXN, PXT1, PXYLP1, PYCARD, PYCR1, PYGL, PYGO2, PYM1, PYROXD1, PYROXD2, PYURF, PZP, Q1AN28,
Q5VXX5, Q5VZ43, Q6ZRK0, Q6ZRL6, Q86TS6, Q86VG7, Q8NAS8, Q8NAX6, Q9H3C3, Q9P1D0, Q9P1L5, QARS, QKI, QPCT, QPCTL, QPRT, QRFP, QRICH1, QRICH2, QRSL1, QSER1, QSOX2, QTGAL, QTMAN, QTRT2,
R3HCC1, R3HDM2, RAB10, RAB11A, RAB11FIP1, RAB11FIP2, RAB11FIP3, RAB12, RAB13, RAB14, RAB15, RAB17, RAB18, RAB19, RAB1A, RAB1B, RAB21, RAB22A, RAB23, RAB25, RAB27A, RAB27B, RAB29, RAB2A, RAB30,
RAB31, RAB32, RAB34, RAB35, RAB39A, RAB39B, RAB3D, RAB3GAP1, RAB3GAP2, RAB3IP, RAB41, RAB4A, RAB5A, RAB5B, RAB5C, RAB6A, RAB6B, RAB6C, RAB7A, RAB9A, RAB9B, RABAC1, RABEP1, RABEP2, RABEPK,
RABGAP1L, RABGGTA, RABGGTB, RABIF, RABL2A, RABL3, RABL6, RAC1, RACGAP1, RACK1, RAD1, RAD17, RAD18, RAD21, RAD23A, RAD23B, RAD50, RAD51, RAD51AP2, RAD51B, RAD54B, RAD54L, RAD9A, RAD9B, RADIL,
RADX, RAE1, RAET1E, RAF1, RAG2, RAI14, RALA, RALB, RALBP1, RALGAPA1, RALGAPA2, RALGAPB, RALGDS, RALY, RAMAC, RANBP1, RANBP17, RANBP2, RANBP3, RANBP3L, RANBP6, RANBP9, RANGAP1, RANGRF, RAP1A,
RAP1GAP, RAP1GAP2, RAP2A, RAPGEF1, RAPGEF3, RAPGEF4, RAPGEF5, RAPGEFL1, RAPH1, RAPSN, RARB, RARG, RARRES1, RARS1, RARS2, RASA1, RASA2, RASA3, RASAL1, RASAL2, RASD1, RASD2, RASEF, RASGEF1C, RASGRF1,
RASGRF2, RASL11A, RASL12, RASSF1, RASSF2, RASSF3, RASSF4, RASSF5, RASSF8, RAVER1, RAVER2, RB1, RB1CC1, RBBP4, RBBP5, RBBP6, RBBP7, RBBP8, RBBP8NL, RBBP9, RBCK1, RBFA, RBFOX2, RBKS, RBL1,
RBL2, RBM10, RBM11, RBM12, RBM12B, RBM15, RBM15B, RBM17, RBM18, RBM19, RBM20, RBM22, RBM23, RBM25, RBM26, RBM28, RBM33, RBM34, RBM38, RBM39, RBM41, RBM42, RBM45, RBM46, RBM47,
RBM48, RBM4B, RBM5, RBM6, RBM7, RBM8A, RBMS1, RBMS2, RBMS3, RBMX2, RBMXL1, RBP1, RBP4, RBP5, RBP7, RBPMS, RBSN, RC3H1, RC3H2, RCAN1, RCBTB2, RCC1, RCC1L, RCCD1, RCN1,
RCN3, RCOR1, RCOR2, RCOR3, RDH13, RDH14, RDM1, RDX, REC114, REC8, RECK, RECQL, REDIC1, REEP5, REEP6, REL, RELA, RELB, RELCH, RELL1, RELN, REM1, REN, REP15, REPIN1,
REPS1, RER1, RERE, RERGL, RESF1, RESP18, REST, RET, RETNLB, RETREG2, RETREG3, RETSAT, REV1, REX1BD, REXO1, REXO1L11P, REXO2, REXO4, RFC1, RFC2, RFC3, RFC4, RFC5, RFESD, RFFL,
RFK, RFNG, RFPL4A, RFTN1, RFTN2, RFX1, RFX3, RFX5, RFXANK, RGCC, RGL1, RGL3, RGMA, RGP1, RGPD1, RGPD3, RGPD4, RGPD6, RGPD8, RGS10, RGS11, RGS13, RGS16, RGS17, RGS18,
RGS19, RGS22, RGS3, RGS4, RGS6, RGS7, RGS7BP, RGS9BP, RHBDD1, RHBDD2, RHBDD3, RHBDF2, RHBDL2, RHEB, RHEBL1, RHEX, RHOA, RHOBTB1, RHOC, RHOD, RHOG, RHOJ, RHOT1, RHOT2, RHOU,
RHPN1, RHPN2, RIC1, RIC3, RIC8A, RIC8B, RICTOR, RIF1, RIGI, RIIAD1, RILP, RILPL1, RILPL2, RIMBP2, RIMKLA, RIMKLB, RIMOC1, RIMS1, RIMS2, RIMS4, RIN1, RIN3, RINL, RIOK1, RIOK2,
RIOK3, RIOX2, RIPK1, RIPK2, RIPK3, RIPK4, RIPOR2, RIPOR3, RIPPLY3, RIT1, RITA1, RLIM, RLN3, RMC1, RMDN2, RMDN3, RMI1, RMI2, RMND1, RMND5A, RMND5B, RNASE11, RNASE9, RNASEH2B, RNASEK,
RNASEK-C17orf49, RNASEL, RNF10, RNF103, RNF11, RNF111, RNF113A, RNF113B, RNF114, RNF115, RNF121, RNF122, RNF125, RNF126, RNF13, RNF130, RNF133, RNF135, RNF138, RNF139, RNF14, RNF141, RNF144A, RNF146, RNF148,
RNF149, RNF150, RNF157, RNF167, RNF17, RNF170, RNF175, RNF180, RNF181, RNF182, RNF183, RNF187, RNF19A, RNF19B, RNF20, RNF207, RNF208, RNF212, RNF213, RNF214, RNF215, RNF216, RNF220, RNF222, RNF24,
RNF25, RNF26, RNF31, RNF32-DT, RNF38, RNF40, RNF41, RNF43, RNF6, RNF7, RNF8, RNFT1, RNGTT, RNH1, RNMT, RNPEP, RNPEPL1, RO60, ROBO1, ROBO2, ROBO3, ROCK1, ROCK2, ROGDI, ROMO1,
ROPN1, ROPN1B, ROPN1L, ROR2, RORA, RORB, RP1-241P17, RP2, RPA1, RPA2, RPA3, RPAIN, RPAP1, RPAP2, RPAP3, RPE, RPF1, RPGR, RPGRIP1, RPIA, RPL10, RPL10A, RPL10L, RPL11, RPL12,
RPL13, RPL13A, RPL14, RPL17-C18orf32, RPL18, RPL18A, RPL19, RPL21, RPL23, RPL24, RPL26, RPL26L1, RPL27, RPL27A, RPL28, RPL3, RPL30, RPL32, RPL34, RPL35, RPL36, RPL39L, RPL41, RPL5, RPL7,
RPL7A, RPL8, RPL9, RPLP0, RPLP2, RPN1, RPN2, RPP14, RPP25, RPP25L, RPP40, RPRD1A, RPRML, RPS10, RPS12, RPS14, RPS15, RPS15A, RPS16, RPS17, RPS19BP1, RPS20, RPS21, RPS23, RPS25,
RPS27A, RPS28, RPS29, RPS3, RPS3A, RPS4X, RPS4Y1, RPS4Y2, RPS5, RPS6, RPS6KA1, RPS6KA2, RPS6KA3, RPS6KA4, RPS6KA5, RPS6KA6, RPS6KB1, RPS6KB2, RPS6KL1, RPS7, RPS8, RPS9, RPSA, RPTOR, RPUSD1,
RPUSD2, RPUSD4, RRAD, RRAGA, RRAGB, RRAGC, RRAS, RRAS2, RRBP1, RREB1, RRH, RRM2B, RRN3, RRP15, RRP1B, RRP36, RRP8, RRP9, RRS1, RSBN1, RSF1, RSKR, RSL1D1, RSPH1, RSPH14,
RSPH3, RSPH4A, RSPH9, RSPO2, RSPO3, RSPRY1, RSRC1, RSRC2, RSRP1, RTBDN, RTCA, RTCB, RTF1, RTKN, RTL10, RTL3, RTL4, RTL6, RTL8A, RTL8B, RTL8C, RTN4IP1, RTN4R, RTN4RL1, RTN4RL2,
RTP2, RTP3, RTP4, RTP5, RTRAF, RTTN, RUBCNL, RUFY1, RUFY2, RUFY3, RUFY4, RUNDC1, RUNDC3A, RUNX1, RUNX2, RUSC1, RUSC2, RUSF1, RUVBL1, RUVBL2, RWDD1, RWDD2A, RWDD4, RXRA, RXRB,
RXRG, RYBP, RYK, RYR2, RYR3, S100A1, S100A10, S100A11, S100A13, S100A14, S100A2, S100A4, S100A6, S100A9, S100B, S100G, S100PBP, S100Z, S1PR1, S1PR3, SAAL1, SAC3D1, SACK1A, SACK1B, SACK1C,
SACK1G, SACK1H, SACM1L, SACS, SAE1, SAFB, SAFB2, SALL1, SALL2, SALL4, SAMD1, SAMD10, SAMD11, SAMD12, SAMD13, SAMD14, SAMD15, SAMD3, SAMD4A, SAMD4B, SAMD5, SAMD7, SAMD9, SAMD9L, SAMHD1,
SAMM50, SAMSN1, SANBR, SAP18, SAP30BP, SAR1A, SAR1B, SARDH, SARNP, SARS1, SARS2, SART3, SASH3, SASS6, SAT1, SAV1, SAXO1, SAXO2, SAXO5, SAXO6, SAYSD1, SBDS, SBF2, SBNO1, SBNO2,
SBSPON, SCAF1, SCAF11, SCAF4, SCAF8, SCAI, SCAMP2, SCAMP4, SCAND1, SCAND3, SCAP, SCARA3, SCARA5, SCARB2, SCARF1, SCARF2, SCD, SCFD1, SCFD2, SCG2, SCGB1D2, SCGB2A1, SCGB2A2, SCGB2B2, SCIMP,
SCIN, SCLT1, SCLY, SCML2, SCN1A, SCN2B, SCN3A, SCN3B, SCN4A, SCN4B, SCN7A, SCN9A, SCNM1, SCNN1A, SCNN1B, SCNN1D, SCO1, SCO2, SCP2, SCP2D1, SCPEP1, SCRG1, SCRIB, SCRN2, SCRN3,
SCTR, SCUBE1, SCUBE2, SCUBE3, SCYL1, SCYL2, SCYL3, SDC2, SDC3, SDC4, SDCBP, SDCCAG8, SDE2, SDF2, SDF2L1, SDF4, SDHA, SDHAF2, SDHAF3, SDHAF4, SDHB, SDHD, SDK1, SDR39U1, SDR42E1,
SDR42E2, SDR9C7, SDS, SDSL, SEC13, SEC14L1, SEC16A, SEC23B, SEC23IP, SEC24A, SEC24B, SEC24C, SEC24D, SEC31A, SEC31B, SEC61A1, SEC61B, SEC62, SEC63, SECISBP2, SECISBP2L, SECTM1, SEH1L, SEL1L, SEL1L3,
SELENBP1, SELENOH, SELENOK, SELENOM, SELENOS, SELENOT, SELP, SEM1, SEMA3A, SEMA3E, SEMA3G, SEMA4B, SEMA4C, SEMA4D, SEMA5A, SEMA6A, SEMA6B, SEMA7A, SEMG2, SENP1, SENP2, SENP3, SENP6, SENP7, SENP8,
SEPHS1, SEPHS2, SEPTIN10, SEPTIN11, SEPTIN12, SEPTIN14, SEPTIN2, SEPTIN3, SEPTIN4, SEPTIN6, SEPTIN7, SEPTIN8, SEPTIN9, SERAC1, SERBP1, SERGEF, SERHL2, SERINC1, SERINC2, SERINC3, SERINC4, SERINC5, SERPINA1, SERPINA3, SERPINA6,
SERPINA7, SERPINB12, SERPINB3, SERPINB4, SERPINB5, SERPINB6, SERPINC1, SERPINE1, SERPINF1, SERPINF2, SERPING1, SERPINH1, SERTAD2, SERTAD4, SESN2, SESN3, SET, SETBP1, SETD1A, SETD1B, SETD2, SETD3, SETD4, SETD5, SETD6
